hyperostosis
Homo sapiens, Harmonizome dataset DISEASES Text-mining Gene-Disease Association Evidence Scores

A bone remodeling disease that results in an abnormal growth of located_in bone. (Human Disease Ontology, DOID_205)

Set type: disease
Association: gene-disease associations from automated text-mining of biomedical literature
Measurement: association by text-mining

Genes (205):
EXT1, EXT2, SQSTM1, SOST, ALPL, ALPG, ALPP, CALCA, EXTL2, VCP, TNFRSF11A, LRP5, GALNT3, EXTL1, TRPS1, BGLAP, NUP205, PTH, COL6A1, LRP6, COL12A1, FGF23, OPTN, TNFRSF11B, DCSTAMP,
GOLM2, EXTL3, GALNT5, IHH, DMP1, MMP12, UTP15, COL1A2, ANKH, COL1A1, ASB12, CHPF, UCMA, RIN3, MRAP, GALNT12, PHEX, GALNT8, WDFY3, ACP3, TBC1D25, GOLGA6A, GOLGA6B, DKK1, IRS4,
BMP1, ACP5, FAM20B, ETHE1, MEF2C, GALNT13, SCUBE3, LPIN2, SRP9, SRP9P1, SDC2, FAXDC2, CYP26C1, COX4I2, TAF12, WNT1, TNFSF11, GALNT15, MEOX1, RHOT1, GPHA2, LEMD3, TRAF6, ANKLE1, WNT3A,
A4GNT, IBSP, KREMEN1, SPARC, PSTPIP2, CTSK, RAD21, NOG, SP7, FDPS, KCNQ3, DCAF7, TOM1, SOSTDC1, IL6, PRAMEF10, YIPF2, KL, RAD23A, GALNT2, EIF3H, KIN, FLNA, SFRP4, TBK1,
PTDSS1, PTGER2, MUCL1, NCOA1, RUNX2, USP4, VDR, MRO, KRTAP1-3, KRTAP1-1, TGFB1, EMP1, C1orf174, HSF2, SDC3, TBCA, BMP7, KHDRBS3, HAPLN1, SULT2B1, ONECUT3, CALCR, TNF, PEBP1, CHRD,
FGF8, BMP6, GLI3, CTSC, GNE, GCNT4, CRTAP, BMP4, HSF4, GNPTAB, CRP, P3H1, PTER, OSTM1, AMER1, WNT7B, ANXA13, LRP4, PTHLH, MAPK11, PARD6A, ALX4, A4GALT, GH2, B4GALNT1,
HAS3, HAS2, GCNT1, CSMD3, GPC1, RFXANK, WNT11, ENPP2, GCNT2, SCAI, FES, TRAF3, HNMT, SHH, MGAT5, MEF2A, DOK7, ADAM28, DLX5, YIPF1, RAPSN, GREM1, HAS1, LOXL2, MYEF2,
NT5C2, PTPN11, APPL1, TMTC1, GREM2, LDLR, FGF9, CYP11B2, TRPV4, MSX2, AXIN2, CXADR, TG, HHAT, LEF1, FGFR3, KEAP1, MYO6, AHSG, LGALS8, IL6ST, CARD17P, HPSE, SOX9, PDHX,
MUSK, PPIB, COL4A5, ADCYAP1, GCG
